establishment of endothelial intestinal barrier
Homo sapiens, miEAA, miRPathDB GO Biological process mature

microRNAs (2):
- hsa-miR-155-5p
- hsa-miR-324-3p
